Organism: Xenopus tropicalis
Source: Alliance of Genome Resources disease annotations
Evidence codes: IEA electronic annotation

Associated genes (1):
- lig3 (ligase III, DNA, ATP-dependent): implicated via orthology, IEA based on LIG3 (Hsa)

Disease: mitochondrial DNA depletion syndrome 20
A mitochondrial DNA depletion syndrome characterized by variable neurogastrointestinal encephalopathy including severe gastrointestinal dysmotility, neurogenic bladder, muscle weakness and atrophy, headaches, stroke-like episodes, seizures, pyramidal signs, and learning difficulties or cognitive decline that has material basis in compound heterozygous mutation in the LIG3 gene on chromosome 17q12.
Identifier: DOID:0070451
Synonyms: LIG3-RELATED CONDITION; mitochondrial DNA depletion syndrome 20 (MNGIE type); mitochondrial neurogastrointestinal encephalomyopathy syndrome, LIG3-related; MTDPS20
Parent terms: is a autosomal recessive disease; is a mitochondrial DNA depletion syndrome; is a Mitochondrial DNA Depletion Syndrome, MNGIE Type
